Organism: Danio rerio
Source: FishEnrichr library Phenotype GeneRIF Predicted zscore
Set type: genes predicted for the term from their co-expression with genes already linked to it

Genes (56):
- lnx2b (ligand of numb-protein X 2b)
- urb2 (URB2 ribosome biogenesis homolog)
- epcam (epithelial cell adhesion molecule)
- npas4a (neuronal PAS domain protein 4a)
- cyp11a1.1 (cytochrome P450 family 11 subfamily A member 1, tandem duplicate 1)
- slc7a6os (solute carrier family 7 member 6 opposite strand)
- myh9a (myosin, heavy chain 9a, non-muscle)
- ubr3 (ubiquitin protein ligase E3 component n-recognin 3)
- slc25a25a (solute carrier family 25 member 25a)
- ntn4 (netrin 4)
- ca15b (carbonic anhydrase 15b)
- dtl (denticleless E3 ubiquitin protein ligase adapter)
- hsp70.3 (heat shock cognate 70-kd protein, tandem duplicate 3)
- nanog (nanog homeobox)
- tnpo2a (transportin 2a)
- plk1 (polo-like kinase 1 (Drosophila))
- rrm2 (ribonucleotide reductase M2 polypeptide)
- brca2 (BRCA2 DNA repair associated)
- her11 (hairy-related 11)
- hsp90aa1.2 (heat shock protein 90 alpha family class A member 1, tandem duplicate 2)
- jmjd6 (jumonji domain containing 6, arginine demethylase and lysine hydroxylase)
- sox19b (SRY-box transcription factor 19b)
- pth1a (parathyroid hormone 1a)
- bmb (brambleberry)
- nus1 (NUS1 dehydrodolichyl diphosphate synthase subunit)
- gdf3 (growth differentiation factor 3)
- irag2 (inositol 1,4,5-triphosphate receptor associated 2)
- pcdh17 (protocadherin 17)
- top2a (DNA topoisomerase II alpha)
- mid1ip1l (MID1 interacting protein 1, like)
- aurka (aurora kinase A)
- exoc5 (exocyst complex component 5)
- htt (huntingtin)
- tbp (TATA box binding protein)
- ambra1b (autophagy and beclin 1 regulator 1b)
- mxtx2 (mix-type homeobox gene 2)
- ncapd2 (non-SMC condensin I complex, subunit D2)
- pak4 (p21 protein (Cdc42/Rac)-activated kinase 4)
- bmp15 (bone morphogenetic protein 15)
- mylipa (myosin regulatory light chain interacting protein a)
- cyp19a1a (cytochrome P450 family 19 subfamily A member 1a)
- hmmr (hyaluronan mediated motility receptor)
- cdt1 (chromatin licensing and DNA replication factor 1)
- bmi1a (BMI1 proto-oncogene, polycomb ring finger a)
- sass6 (SAS-6 centriolar assembly protein)
- prmt6 (protein arginine methyltransferase 6)
- racgap1 (Rac GTPase activating protein 1)
- caprin2 (caprin family member 2)
- ahctf1 (AT-hook containing transcription factor 1)
- cnp (2',3'-cyclic nucleotide 3' phosphodiesterase)
- dnmt1 (DNA methyltransferase 1)
- kif11 (kinesin family member 11)
- st14a (ST14 transmembrane serine protease matriptase a)
- ninl (ninein-like)
- dner (delta/notch like EGF repeat containing)
- slit1a (slit homolog 1a (Drosophila))

Set: unfertilized egg
